Organism: Mus musculus
Source: TransmiR v3, ChIP-seq

Level 1: binding at a predicted promoter (98):
mmu-let-7i, mmu-mir-101c, mmu-mir-106b, mmu-mir-107, mmu-mir-12180, mmu-mir-12181, mmu-mir-12185, mmu-mir-12186, mmu-mir-12188, mmu-mir-12191, mmu-mir-12192, mmu-mir-12194, mmu-mir-12197, mmu-mir-12201, mmu-mir-12205, mmu-mir-12206, mmu-mir-1231, mmu-mir-124-2, mmu-mir-1271, mmu-mir-128-2, mmu-mir-135a-1, mmu-mir-138-2, mmu-mir-149, mmu-mir-1893, mmu-mir-1901,
mmu-mir-1902, mmu-mir-1946b, mmu-mir-1970b, mmu-mir-1970c, mmu-mir-204, mmu-mir-21a, mmu-mir-21b, mmu-mir-25, mmu-mir-3058, mmu-mir-3076, mmu-mir-3080, mmu-mir-3083b, mmu-mir-3086, mmu-mir-3105, mmu-mir-342, mmu-mir-3473c, mmu-mir-383, mmu-mir-486a, mmu-mir-5101, mmu-mir-5104b, mmu-mir-5106, mmu-mir-5119, mmu-mir-5126, mmu-mir-5135, mmu-mir-551b,
mmu-mir-5615-1, mmu-mir-5617, mmu-mir-5627, mmu-mir-598, mmu-mir-6402, mmu-mir-6546, mmu-mir-681, mmu-mir-688, mmu-mir-690, mmu-mir-6917, mmu-mir-6921, mmu-mir-6922, mmu-mir-6926, mmu-mir-6929, mmu-mir-693, mmu-mir-6932, mmu-mir-695, mmu-mir-6951, mmu-mir-6976, mmu-mir-6994, mmu-mir-6995, mmu-mir-7000, mmu-mir-701, mmu-mir-7023, mmu-mir-7044,
mmu-mir-705, mmu-mir-706, mmu-mir-7070, mmu-mir-7075, mmu-mir-7085, mmu-mir-7089, mmu-mir-7117, mmu-mir-7212, mmu-mir-7216, mmu-mir-7239, mmu-mir-7243, mmu-mir-7655, mmu-mir-7657, mmu-mir-804, mmu-mir-8097, mmu-mir-8104, mmu-mir-8105, mmu-mir-8108, mmu-mir-8109, mmu-mir-8110, mmu-mir-8114, mmu-mir-9-3, mmu-mir-93

Level 2: binding at a promoter supported by high-throughput data (218):
mmu-mir-6909, mmu-mir-148b, mmu-mir-30d, mmu-mir-1929, mmu-mir-7652, mmu-mir-5625, mmu-mir-7021, mmu-mir-5618, mmu-mir-103-2, mmu-mir-7090, mmu-mir-3094, mmu-mir-7032, mmu-mir-331, mmu-mir-7081, mmu-mir-7003, mmu-mir-6984, mmu-mir-6979, mmu-let-7f-1, mmu-mir-6925, mmu-mir-8100, mmu-mir-704, mmu-mir-29c, mmu-mir-7009, mmu-mir-29b-2, mmu-mir-450b,
mmu-mir-6407, mmu-mir-5133, mmu-mir-148a, mmu-mir-7056, mmu-mir-1982, mmu-mir-3572, mmu-mir-744, mmu-mir-7116, mmu-mir-7674, mmu-mir-3068, mmu-mir-7057, mmu-mir-7064, mmu-mir-3098, mmu-mir-6965, mmu-mir-351, mmu-mir-7038, mmu-mir-7236, mmu-mir-6399, mmu-mir-3618, mmu-mir-491, mmu-mir-1930, mmu-mir-345, mmu-mir-872, mmu-mir-6516, mmu-let-7g,
mmu-mir-697, mmu-mir-3099, mmu-let-7a-1, mmu-mir-5709, mmu-let-7d, mmu-mir-503, mmu-mir-7001, mmu-mir-1981, mmu-mir-8094, mmu-mir-5046, mmu-mir-350, mmu-mir-33, mmu-mir-8093, mmu-mir-574, mmu-mir-7068, mmu-mir-1931, mmu-mir-686, mmu-mir-6896, mmu-mir-5128, mmu-mir-6947, mmu-mir-1962, mmu-mir-7061, mmu-mir-181c, mmu-mir-1947, mmu-mir-3473e,
mmu-mir-450a-1, mmu-mir-6968, mmu-mir-30c-2, mmu-mir-761, mmu-mir-7079, mmu-mir-6966, mmu-mir-6899, mmu-mir-7650, mmu-mir-7665, mmu-mir-7675, mmu-mir-6907, mmu-mir-153, mmu-mir-3067, mmu-mir-6538, mmu-mir-6986, mmu-mir-7666, mmu-mir-6954, mmu-mir-450a-2, mmu-mir-6904, mmu-mir-7682, mmu-mir-3103, mmu-mir-6919, mmu-mir-1938, mmu-mir-7119, mmu-mir-6958,
mmu-mir-3101, mmu-mir-101a, mmu-mir-7087, mmu-mir-7231, mmu-mir-7115, mmu-mir-6971, mmu-mir-7647, mmu-mir-339, mmu-mir-1894, mmu-mir-7026, mmu-mir-1960, mmu-mir-5131, mmu-mir-6898, mmu-mir-101b, mmu-mir-207, mmu-mir-3081, mmu-mir-7008, mmu-mir-3084-2, mmu-mir-3112, mmu-mir-719, mmu-mir-32, mmu-mir-7019, mmu-mir-3535, mmu-mir-5123, mmu-mir-30e,
mmu-mir-5624, mmu-mir-1927, mmu-mir-879, mmu-mir-8118, mmu-mir-320, mmu-mir-30c-1, mmu-mir-1950, mmu-mir-6967-2, mmu-mir-5619, mmu-mir-6967-1, mmu-mir-7663, mmu-mir-1892, mmu-mir-1192, mmu-mir-6959, mmu-mir-7033, mmu-mir-6931, mmu-mir-7029, mmu-mir-5116, mmu-mir-7224, mmu-mir-3109, mmu-mir-6920, mmu-mir-7071, mmu-mir-6963, mmu-mir-7013, mmu-mir-760,
mmu-mir-5113, mmu-mir-181d, mmu-mir-8092, mmu-mir-1967, mmu-mir-7225, mmu-mir-6371, mmu-mir-7036b, mmu-mir-7082, mmu-mir-6948, mmu-mir-1957a, mmu-mir-6335, mmu-mir-7073, mmu-mir-6900, mmu-mir-6897, mmu-mir-6905, mmu-mir-1948, mmu-mir-6938, mmu-mir-7083, mmu-mir-542, mmu-mir-7238, mmu-mir-5616, mmu-mir-7672, mmu-mir-6993, mmu-mir-5710, mmu-mir-6353,
mmu-mir-7080, mmu-mir-6998, mmu-mir-6400, mmu-mir-877, mmu-mir-155, mmu-mir-694, mmu-mir-6961, mmu-mir-30a, mmu-mir-3095, mmu-mir-7024, mmu-mir-1306, mmu-mir-7084, mmu-mir-340, mmu-mir-5134, mmu-mir-664, mmu-mir-7015, mmu-mir-692-1, mmu-mir-7214, mmu-mir-7042, mmu-mir-6970, mmu-mir-6908, mmu-mir-7030, mmu-mir-6975, mmu-mir-6999, mmu-mir-7667,
mmu-mir-31, mmu-mir-6964, mmu-mir-7219, mmu-mir-1843b, mmu-mir-6956, mmu-mir-7017, mmu-mir-6392, mmu-mir-8107, mmu-mir-7654, mmu-mir-3474, mmu-mir-1291, mmu-mir-6933, mmu-mir-8106, mmu-mir-186, mmu-mir-6391, mmu-mir-7092, mmu-mir-1958, mmu-mir-322

Transcription factor: Sp9 (trans-acting transcription factor 9)
